Organism: Danio rerio
Source: Gene Ontology annotations
Aspect: biological process
Evidence codes: IEA electronic annotation

Genes annotated directly (2):
- myh11b: involved in, IEA
- myh7l (myosin heavy chain 7-like): involved in, IEA

Further genes annotated to more specific terms (53):
bdkrb2 cacnb1 cald1a chrna1 chrne chrng desma edn2 flna gdnfa htr7a htr7b htr7c htr7d icam3 kcne4 kita lmod1a lmod2a lmod2b lmod3 lsp1a lsp1b mb myh7
mylpfa myoz1b p2ry1 ptger3 rock2a rock2b ryr1a ryr1b septin15 sgcd shroom4 si:ch211-202p1.5 si:dkey-63b1.1 slc39a11 stac stac3 sulf2a sulf2b synm tcap tfap2b tnnc2.1 tnni1d tnni2a.4 tnni2b.1
tpm3 tpma ttn.1

GO term: muscle system process
An organ system process carried out at the level of a muscle. Muscle tissue is composed of contractile cells or fibers.
Identifier: GO:0003012
Parent terms: is a system process
Child terms with annotated genes: muscle contraction (50); muscle adaptation (3); relaxation of muscle (1)
